Kinase: EIF2AK2 (eukaryotic translation initiation factor 2 alpha kinase 2)
Species: Homo sapiens
Database: KEA3, PhosphoNetworks.rawKSI library
Content: substrates found on protein microarrays (PhosphoNetworks)

Substrates (10):
ASAP3 PRKCD TFAM CHEK2 NUP107 AURKC PLK1 NUP133 PDS5A CHGB
